Phenotype: increased mammary gland tumor incidence
Species: Mus musculus
Database: Mouse Genome Informatics, Mammalian Phenotype annotations of single-gene genotypes
Description: greater than the expected number of neoplasms in the mammary gland, usually in the form of a distinct mass, in a specific population in a given time period
Identifier: MP:0010299
Synonyms: increased mammary gland tumour incidence; increased susceptibility to mammary neoplasm
Parent terms: is a abnormal mammary gland morphology; is a increased gland tumor incidence; is a increased integument system tumor incidence
Child terms with annotated genes: increased mammary adenocarcinoma incidence (22); increased mammary gland ductal carcinoma incidence (2); increased fibroadenoma incidence (2)

Genes whose perturbation gives this phenotype (23):
- Apc (APC, WNT signaling pathway regulator): Apc<tm1Hsa>/Apc<+> PMID:10783317; Apc<Min>/Apc<+> PMID:11215675; Apc<tm2Rfo>/Apc<+> PMID:19578404; 2 more
- Becn1 (beclin 1, autophagy related): Becn1<tm1Blev>/Becn1<+> PMID:14638851
- Brca1 (breast cancer 1, early onset): Brca1<tm2Arge>/Brca1<tm2Arge> PMID:11358863; Brca1<tm3Cxd>/Brca1<tm3Cxd> PMID:15485917; Brca1<tm4Cxd>/Brca1<tm4Cxd> PMID:16943438; 2 more
- Brca2 (breast cancer 2, early onset): Brca2<tm1Mbn>/Brca2<+> PMID:11215675
- Cav1 (caveolin 1, caveolae protein): Cav1<tm1Mls>/Cav1<tm1Mls> PMID:19342371
- Cdkn2c (cyclin dependent kinase inhibitor 2C): Cdkn2c<tm1Yxi>/Cdkn2c<tm1Yxi> PMID:22777348
- Etv6 (ets variant 6): Etv6<tm3(NTRK3)Sho>/Etv6<+> PMID:18068631
- Fbxo4 (F-box protein 4): Fbxo4<tm1.1Jadi>/Fbxo4<+> PMID:21911473; Fbxo4<tm1.1Jadi>/Fbxo4<tm1.1Jadi> PMID:21911473
- Frmd3 (FERM domain containing 3): Frmd3<em1Zhaj>/Frmd3<em1Zhaj> PMID:38959315
- Fzr1 (fizzy and cell division cycle 20 related 1): Fzr1<tm1.1Mama>/Fzr1<+> PMID:18552834
- Helq (helicase, POLQ-like): Helq<Gt(RRF112)Byg>/Helq<Gt(RRF112)Byg> PMID:24005329
- Hprt1 (hypoxanthine phosphoribosyltransferase 1): Hprt1<tm1(CUX1)Anep>/Hprt1<+> PMID:19738070; Hprt1<tm2(CUX1)Anep>/Hprt1<+> PMID:19738070
- Lzts1 (leucine zipper, putative tumor suppressor 1): Lzts1<tm1Cro>/Lzts1<+> PMID:17349584; Lzts1<tm1Cro>/Lzts1<tm1Cro> PMID:17349584
- Mcm4 (minichromosome maintenance complex component 4): Mcm4<chaos3>/Mcm4<chaos3> PMID:20838603; Mcm4<chaos3>/Mcm4<chaos3> PMID:17143284
- Men1 (multiple endocrine neoplasia 1): Men1<tm1Zqw>/Men1<+> PMID:12819299
- Met (met proto-oncogene, receptor tyrosine kinase): Met<tm4Gvw>/Met<+> PMID:19567831
- Msh2 (mutS homolog 2): Msh2<tm1Htr>/Msh2<+> PMID:9443401; Msh2<tm1Htr>/Msh2<tm1Htr> PMID:9443401
- Pinx1 (PIN2/TERF1 interacting, telomerase inhibitor 1): Pinx1<tm1.1Kplu>/Pinx1<+> PMID:21436583
- Pten (phosphatase and tensin homolog): Pten<tm1Mak>/Pten<+> PMID:10910075; Pten<tm1.1Gle>/Pten<+> PMID:20194734; Pten<tm2.1Gle>/Pten<+> PMID:20194734; 1 more
- Rint1 (RAD50 interactor 1): Rint1<tm1Whl>/Rint1<+> PMID:17470549
- Sirt2 (sirtuin 2): Sirt2<tm1.1Cxd>/Sirt2<tm1.1Cxd> PMID:22014574
- Stk3 (serine/threonine kinase 3): Stk3<tm1.1Jav>/Stk3<tm1.1Jav> PMID:19878874
- Tom1l2 (target of myb1-like 2 (chicken)): Tom1l2<Gt(XG909)Byg>/Tom1l2<Gt(XG909)Byg> PMID:18343975

Further genes annotated to more specific terms (16):
Actb, Bap1, Dkc1, Gpx7, Hras, Mdm2, Nbn, Nf2, Prdx1, Rnf8, S100a4, Smarca4, Stat1, Tcf7, Trim62, Trp53
